Gene list: Echovirus E21 2C
Species: Homo sapiens
Database: Enrichr library Virus-Host PPI P-HIPSTer 2020
Set type: human proteins that interact, or are predicted to interact, with a virus or viral protein
Resource: http://phipster.org/

Genes (38):
- ANK2 (ankyrin 2)
- ANK3 (ankyrin 3)
- ASB5 (ankyrin repeat and SOCS box containing 5)
- ATAD3A (ATPase family AAA domain containing 3A)
- ATM (ATM serine/threonine kinase)
- BRCA1 (BRCA1 DNA repair associated)
- CD55 (CD55 molecule (Cromer blood group))
- CXADR (CXADR cell adhesion molecule)
- FN1 (fibronectin 1)
- GRB2 (growth factor receptor bound protein 2)
- ILK (integrin linked kinase)
- NOTCH4 (notch receptor 4)
- PAICS (phosphoribosylaminoimidazole carboxylase and phosphoribosylaminoimidazolesuccinocarboxamide synthase)
- PEX1 (peroxisomal biogenesis factor 1)
- PSMC1 (proteasome 26S subunit, ATPase 1)
- PSMC2 (proteasome 26S subunit, ATPase 2)
- PSMC3 (proteasome 26S subunit, ATPase 3)
- PSMC4 (proteasome 26S subunit, ATPase 4)
- PSMC6 (proteasome 26S subunit, ATPase 6)
- RAD23B (RAD23 nucleotide excision repair protein B)
- SFN (stratifin)
- SPG7 (SPG7 matrix AAA peptidase subunit, paraplegin)
- SRC (SRC proto-oncogene, non-receptor tyrosine kinase)
- STAT1 (signal transducer and activator of transcription 1)
- STAT3 (signal transducer and activator of transcription 3)
- TAP2 (transporter 2, ATP binding cassette subfamily B member)
- TERF1 (telomeric repeat binding factor 1)
- TERF2 (telomeric repeat binding factor 2)
- TK1 (thymidine kinase 1)
- UBC (ubiquitin C)
- UBD (ubiquitin like modifier D)
- VCP (valosin containing protein)
- YWHAB (tyrosine 3-monooxygenase/tryptophan 5-monooxygenase activation protein beta)
- YWHAE (tyrosine 3-monooxygenase/tryptophan 5-monooxygenase activation protein epsilon)
- YWHAG (tyrosine 3-monooxygenase/tryptophan 5-monooxygenase activation protein gamma)
- YWHAH (tyrosine 3-monooxygenase/tryptophan 5-monooxygenase activation protein eta)
- YWHAQ (tyrosine 3-monooxygenase/tryptophan 5-monooxygenase activation protein theta)
- YWHAZ (tyrosine 3-monooxygenase/tryptophan 5-monooxygenase activation protein zeta)
